Gm15624
Mus musculus, miEAA, NPInter mature

microRNAs (9):
mmu-miR-1197-3p, mmu-miR-185-5p, mmu-miR-1962, mmu-miR-302c-3p, mmu-miR-302d-3p, mmu-miR-338-3p, mmu-miR-3473a, mmu-miR-485-5p, mmu-miR-882
